Organism: Homo sapiens
Source: Human Phenotype Ontology gene annotations

Genes with this phenotype in their diseases (20):
- CXCR4 (C-X-C motif chemokine receptor 4): WHIM syndrome (ORPHA:51636, very rare)
- CYBA (cytochrome b-245 alpha chain): granulomatous disease, chronic, autosomal recessive, cytochrome b-negative (OMIM:233690)
- CYBB (cytochrome b-245 beta chain): granulomatous disease, chronic, X-linked (OMIM:306400)
- CYBC1 (cytochrome b-245 chaperone 1): granulomatous disease, chronic, autosomal recessive, 5 (OMIM:618935, 1/8)
- IL12RB1 (interleukin 12 receptor subunit beta 1): Mendelian susceptibility to mycobacterial diseases due to complete IL12RB1 deficiency (ORPHA:319552, frequent)
- IRF1 (interferon regulatory factor 1): immunodeficiency 117 (OMIM:620668, 2/2)
- IRF8 (interferon regulatory factor 8): Mendelian susceptibility to mycobacterial diseases due to partial IRF8 deficiency (OMIM:614893, 1/2)
- MVK (mevalonate kinase): hyperimmunoglobulinemia D with periodic fever (OMIM:260920, 8/10)
- MYD88 (MYD88 innate immune signal transduction adaptor): pyogenic bacterial infections due to MyD88 deficiency (OMIM:612260)
- NCF1 (neutrophil cytosolic factor 1): granulomatous disease, chronic, autosomal recessive, cytochrome b-positive, type 1 (OMIM:233700)
- NCF2 (neutrophil cytosolic factor 2): granulomatous disease, chronic, autosomal recessive, cytochrome b-positive, type 2 (OMIM:233710)
- PTCRA (pre T cell antigen receptor alpha): immunodeficiency 126, susceptibility to (OMIM:620931, 1/1)
- RAC2 (Rac family small GTPase 2): immunodeficiency 73b with defective neutrophil chemotaxis and lymphopenia (OMIM:618986, 1/3)
- RAG1 (recombination activating 1): T-B-NK+  severe combined immunodeficiency due to complete RAG1/2 deficiency (ORPHA:331206, occasional)
- RAG2 (recombination activating 2): T-B-NK+  severe combined immunodeficiency due to complete RAG1/2 deficiency (ORPHA:331206, occasional)
- RBCK1 (RANBP2-type and C3HC4-type zinc finger containing 1): polyglucosan body myopathy 1 with or without immunodeficiency (OMIM:615895, 2/3)
- RFX5 (regulatory factor X5): MHC class II deficiency 3 (OMIM:620816, 1/2)
- STAT2 (signal transducer and activator of transcription 2): pseudo-TORCH syndrome 3 (OMIM:618886, 1/1)
- TRAF3 (TNF receptor associated factor 3): immunodeficiency 132B (OMIM:621096, 3/9)
- ZAP70 (zeta chain of T cell receptor associated protein kinase 70): Combined immunodeficiency due to ZAP70 deficiency (ORPHA:911, occasional)

Phenotype: Lymphadenitis
Inflammation of a lymph node.
Identifier: HP:0002840
Synonyms: Inflammation of the lymph nodes
Parent terms: is a Abnormal lymph node morphology; is a Increased inflammatory response
